microRNA set: UPF1
Species: Homo sapiens
Database: miEAA, miRTarBase mature

microRNAs (5):
hsa-miR-423-3p, hsa-miR-483-3p, hsa-miR-4635, hsa-miR-93-5p, hsa-miR-186-5p
